TFAP4 (transcription factor AP-4)
Homo sapiens, ChEA3 tissue library, muscle

Content: genes co-expressed with the factor in samples of this tissue

Co-expressed genes (300):
NFX1, CMSS1, ZNF26, CHST12, RBM28, ZNF101, SFXN2, HINFP, PLPP2, HYKK, CYP1A2, IKZF3, C2orf81, RP11-386I23.1, GLB1L3, ACSF3, PPP5D1P, SSTR2, SH2D3A, RPS6KA5, HCAR1, CATSPERG, SLC35E3, ERVW-1, PLEKHD1,
CTCFL, EFCAB5, TMEM236, IGSF6, ZNF445, MYO15A, RP11-307A17.2, GPLD1, SZT2, FAM221A, SCLY, MTO1, CLK3, NOPCHAP1, ATXN3, AC007040.11, TCF23, ZNF527, ZNF891, KIR3DX1, MARVELD3, PINLYP, TMC2, GOLGA2P5, ZNF793,
CLN3, FAM227A, METTL21A, ZNF7, FAM47E, ZNF506, RP11-111M22.2, ZNF493, PDZD7, CATSPER2, ZNF562, RP11-286N22.8, LRRC74B, POU5F2, FOXL2NB, TAF8, GSTO2, CA5A, ZBTB8B, ADAM32, TPH2, COL28A1, ZC3H12D, ANKLE1, SLFN12L,
SLC14A2, HLA-DQA1, OR7D2, GRM6, ZNF19, KIF6, CAPS, CCDC30, RP11-124L9.2, NCMAP, MCF2L2, SLC27A5, TVP23A, CEP43, FBXO15, RPAP2, C15orf40, CYB5R5, NPFFR1, TSEN2, C4BPB, NIBAN3, HELB, VPS53, OLA1P3,
SPN, SHPRH, ZBTB25, ZNF70, PEX26, ZNF471, CYP3A5, PDE6A, SPP2, SAG, RNFT2, UNC80, RASEF, MAPKAPK5, ADGRF1, RP11-169L17.3, SPATA6L, ATP9B, YWHAQP5, WDR31, CTD-2554C21.2, ZNF200, C12orf60, BORCS8, C12orf76,
GABPB2, FAM228B, REL, ACSBG1, HNRNPA1P54, FRK, TIGD1, ANKUB1, PDE12, INO80C, RP11-455G16.1, SCART1, PGBD2, CCDC125, TTC7B, ZNF37A, GPR37L1, GALR1, NXNL2, P2RX5-TAX1BP3, AC073065.3, RILPL2, TMEM192, TEX9, ZNF713,
RP11-74M13.4, LAIR1, POU2AF1, TTC34, PROM2, NANOG, BCAS3, TCAF2, CLN5, EFCAB3, XRCC2, ZNF670-ZNF695, RAD51D, ARHGAP15, ZNF429, NPAP1, DLEU1, LRRC57, EHMT1, ZNF490, ZNF519, KLF8, CICP27, RP11-10O17.1, RP11-44F14.1,
AKR1B15, CFAP69, GFOD2, KYNU, ZNF440, LY9, ZNF383, PCDHB1, MTRFR, LCLAT1, TSLIG3C, KLRD1, UGT1A1, LINC02898, INTU, KIAA2012, RP11-536C10.3, CCL22, GFI1B, CASP10, AP3B2, ZNF37BP, INPP5B, FAM241A, NWD1,
CD226, F2RL3, GOLGA8R, FCRL5, WDR93, CYP27C1, METTL8, SLA2, BCAS4, ACTR3B, RNF125, SACK1F, LAT2, ITK, CRYBB2P1, TRIM73, HSD17B2, HTRA4, ZNF347, RP11-568K15.1, CA6, RP11-646I6.3, SLC22A25, DISP2, AL023806.1,
PGM5P2, RDH16, POC1B, CYP4F8, USP49, SLC37A2, SFXN5, SPIRE2, CFAP221, RP1L1, WTIP, SPIB, FMO5, FSIP2, RP1-76C18.1, AC008072.1, CCDC144BP, ZSCAN30, PARP15, CTD-2206N4.4, FGF13, TOGARAM2, CASP14, C2CD3, FYB2,
CYB5R4, IYD, MMS22L, XPNPEP3, PKD1L2, IL12RB1, MGAT4EP, LRRK1, CCDC198, WDPCP, TCEANC2, LAX1, KIAA1328, SCAI, CDKL5, KCTD19, C2orf92, RP11-9J18.1, SLC5A5, ZC3H11D, POTEC, ABRAXAS1, RPH3A, CSPG4P12, RP5-1000K24.2,
ZNF835, PLA2G4D, KLHL6, SIGLEC8, IGFL4, ZDHHC15, CHP2, STK33, TPRXL, ZNF233, CCDC122, FUT1, DELEC1, RP11-805L22.2, LYPD5, ZNF780A, SFT2D2, STK3, TSPAN10, RP11-484L7.2, FUT2, ZNF619, DNAAF1, ZNF431, NRDE2
